Organism: Pseudomonas aeruginosa PAO1
Source: Gene Ontology annotations
Aspect: biological process
Evidence codes: IDA direct assay

Genes annotated directly (1):
- PA2150 (non-homologous end joining protein Ku): involved in, IDA PMID:20018881

GO term: positive regulation of ligase activity
Any process that activates or increases the frequency, rate or extent of ligase activity, the catalysis of the ligation of two substances with concomitant breaking of a diphosphate linkage, usually in a nucleoside triphosphate.
Identifier: GO:0051351
Synonyms: ligase activator; up regulation of ligase activity; up-regulation of ligase activity; upregulation of ligase activity
Parent terms: is a positive regulation of catalytic activity
